# nuclear retinoid X receptor binding (GO:0046965)

Organism: Homo sapiens
Source: miEAA, GO Annotations indirect mature

microRNAs (357):
hsa-let-7a-5p, hsa-let-7b-5p, hsa-let-7c-5p, hsa-let-7d-5p, hsa-let-7e-5p, hsa-let-7f-5p, hsa-let-7g-5p, hsa-let-7i-5p, hsa-miR-1-3p, hsa-miR-10b-5p, hsa-miR-1184, hsa-miR-1207-5p, hsa-miR-122-5p, hsa-miR-1224-3p, hsa-miR-1229-3p, hsa-miR-1233-3p, hsa-miR-1236-3p, hsa-miR-1238-5p, hsa-miR-124-3p, hsa-miR-1250-3p, hsa-miR-1258, hsa-miR-125a-3p, hsa-miR-125b-2-3p, hsa-miR-125b-5p, hsa-miR-1262,
hsa-miR-1265, hsa-miR-1273h-5p, hsa-miR-1277-5p, hsa-miR-128-3p, hsa-miR-129-5p, hsa-miR-1293, hsa-miR-1297, hsa-miR-1301-3p, hsa-miR-130a-3p, hsa-miR-130b-3p, hsa-miR-1321, hsa-miR-133a-3p, hsa-miR-1343-5p, hsa-miR-138-5p, hsa-miR-140-3p, hsa-miR-142-3p, hsa-miR-1470, hsa-miR-148b-3p, hsa-miR-148b-5p, hsa-miR-149-5p, hsa-miR-153-5p, hsa-miR-15a-5p, hsa-miR-15b-5p, hsa-miR-16-2-3p, hsa-miR-16-5p,
hsa-miR-182-5p, hsa-miR-185-3p, hsa-miR-185-5p, hsa-miR-186-5p, hsa-miR-18a-3p, hsa-miR-18a-5p, hsa-miR-190a-3p, hsa-miR-192-5p, hsa-miR-193b-3p, hsa-miR-195-3p, hsa-miR-195-5p, hsa-miR-196a-5p, hsa-miR-196b-5p, hsa-miR-1976, hsa-miR-19a-3p, hsa-miR-2053, hsa-miR-206, hsa-miR-208a-3p, hsa-miR-208b-3p, hsa-miR-20a-5p, hsa-miR-20b-5p, hsa-miR-21-3p, hsa-miR-2115-5p, hsa-miR-214-5p, hsa-miR-215-3p,
hsa-miR-215-5p, hsa-miR-216a-3p, hsa-miR-217-5p, hsa-miR-218-5p, hsa-miR-22-3p, hsa-miR-222-3p, hsa-miR-224-5p, hsa-miR-2355-5p, hsa-miR-2392, hsa-miR-23b-3p, hsa-miR-24-3p, hsa-miR-26a-5p, hsa-miR-27a-3p, hsa-miR-27b-3p, hsa-miR-2861, hsa-miR-296-3p, hsa-miR-296-5p, hsa-miR-298, hsa-miR-29a-5p, hsa-miR-302d-3p, hsa-miR-30b-3p, hsa-miR-30b-5p, hsa-miR-30c-1-3p, hsa-miR-30c-2-3p, hsa-miR-30c-5p,
hsa-miR-3125, hsa-miR-3147, hsa-miR-3148, hsa-miR-3151-3p, hsa-miR-3163, hsa-miR-3165, hsa-miR-3173-5p, hsa-miR-3184-5p, hsa-miR-3189-5p, hsa-miR-3190-3p, hsa-miR-3192-3p, hsa-miR-3195, hsa-miR-32-5p, hsa-miR-320c, hsa-miR-324-3p, hsa-miR-324-5p, hsa-miR-331-3p, hsa-miR-335-5p, hsa-miR-33a-5p, hsa-miR-342-3p, hsa-miR-34a-3p, hsa-miR-34a-5p, hsa-miR-34c-5p, hsa-miR-361-5p, hsa-miR-3611,
hsa-miR-3617-3p, hsa-miR-3617-5p, hsa-miR-363-5p, hsa-miR-3650, hsa-miR-3659, hsa-miR-3667-3p, hsa-miR-3675-3p, hsa-miR-3679-3p, hsa-miR-3681-3p, hsa-miR-3689a-3p, hsa-miR-3689b-3p, hsa-miR-3689c, hsa-miR-369-3p, hsa-miR-372-3p, hsa-miR-374a-5p, hsa-miR-374b-5p, hsa-miR-3908, hsa-miR-3916, hsa-miR-3920, hsa-miR-3922-5p, hsa-miR-3927-3p, hsa-miR-3934-5p, hsa-miR-3942-5p, hsa-miR-3943, hsa-miR-410-3p,
hsa-miR-423-5p, hsa-miR-4257, hsa-miR-4270, hsa-miR-4278, hsa-miR-4279, hsa-miR-4286, hsa-miR-4297, hsa-miR-4300, hsa-miR-4303, hsa-miR-4310, hsa-miR-4323, hsa-miR-4425, hsa-miR-4438, hsa-miR-4441, hsa-miR-4446-5p, hsa-miR-4451, hsa-miR-4457, hsa-miR-4458, hsa-miR-4469, hsa-miR-4481, hsa-miR-4483, hsa-miR-4500, hsa-miR-450b-3p, hsa-miR-4510, hsa-miR-4528,
hsa-miR-4641, hsa-miR-4658, hsa-miR-4659a-3p, hsa-miR-4659a-5p, hsa-miR-4659b-3p, hsa-miR-4659b-5p, hsa-miR-4667-3p, hsa-miR-4668-3p, hsa-miR-4675, hsa-miR-4682, hsa-miR-4688, hsa-miR-4690-3p, hsa-miR-4691-5p, hsa-miR-4694-3p, hsa-miR-4701-3p, hsa-miR-4701-5p, hsa-miR-4703-5p, hsa-miR-4708-3p, hsa-miR-4709-3p, hsa-miR-4717-5p, hsa-miR-4722-3p, hsa-miR-4722-5p, hsa-miR-4731-5p, hsa-miR-4739, hsa-miR-4741,
hsa-miR-4745-5p, hsa-miR-4749-3p, hsa-miR-4753-5p, hsa-miR-4756-5p, hsa-miR-4758-3p, hsa-miR-4758-5p, hsa-miR-4763-3p, hsa-miR-4766-3p, hsa-miR-4766-5p, hsa-miR-4779, hsa-miR-4794, hsa-miR-486-3p, hsa-miR-486-5p, hsa-miR-496, hsa-miR-499a-5p, hsa-miR-500a-5p, hsa-miR-501-5p, hsa-miR-5011-5p, hsa-miR-504-3p, hsa-miR-5089-5p, hsa-miR-513b-3p, hsa-miR-513b-5p, hsa-miR-520a-5p, hsa-miR-520f-5p, hsa-miR-525-5p,
hsa-miR-548ac, hsa-miR-548ae-3p, hsa-miR-548ah-3p, hsa-miR-548aj-3p, hsa-miR-548am-3p, hsa-miR-548aq-3p, hsa-miR-548as-3p, hsa-miR-548bb-3p, hsa-miR-548c-3p, hsa-miR-548d-3p, hsa-miR-548h-3p, hsa-miR-548j-3p, hsa-miR-548n, hsa-miR-548x-3p, hsa-miR-548z, hsa-miR-5580-3p, hsa-miR-5581-3p, hsa-miR-5581-5p, hsa-miR-5591-5p, hsa-miR-562, hsa-miR-5685, hsa-miR-5692b, hsa-miR-5692c, hsa-miR-5695, hsa-miR-5699-5p,
hsa-miR-580-3p, hsa-miR-588, hsa-miR-590-3p, hsa-miR-6077, hsa-miR-6081, hsa-miR-6090, hsa-miR-6127, hsa-miR-6129, hsa-miR-6130, hsa-miR-6133, hsa-miR-615-3p, hsa-miR-615-5p, hsa-miR-6165, hsa-miR-625-5p, hsa-miR-641, hsa-miR-651-5p, hsa-miR-6511a-3p, hsa-miR-6511b-3p, hsa-miR-6513-5p, hsa-miR-656-3p, hsa-miR-660-3p, hsa-miR-663b, hsa-miR-664a-5p, hsa-miR-671-5p, hsa-miR-6721-5p,
hsa-miR-6726-5p, hsa-miR-6727-3p, hsa-miR-6728-5p, hsa-miR-6735-3p, hsa-miR-6736-5p, hsa-miR-6741-5p, hsa-miR-6743-5p, hsa-miR-6745, hsa-miR-6747-3p, hsa-miR-6748-3p, hsa-miR-6749-3p, hsa-miR-6749-5p, hsa-miR-6754-5p, hsa-miR-6756-5p, hsa-miR-6758-5p, hsa-miR-6766-5p, hsa-miR-6769a-3p, hsa-miR-6779-3p, hsa-miR-6779-5p, hsa-miR-6780a-5p, hsa-miR-6783-5p, hsa-miR-6784-3p, hsa-miR-6788-5p, hsa-miR-6789-5p, hsa-miR-6790-5p,
hsa-miR-6792-3p, hsa-miR-6795-3p, hsa-miR-6799-3p, hsa-miR-6802-3p, hsa-miR-6805-5p, hsa-miR-6807-5p, hsa-miR-6809-5p, hsa-miR-6815-5p, hsa-miR-6824-5p, hsa-miR-6826-3p, hsa-miR-6827-5p, hsa-miR-6831-5p, hsa-miR-6832-5p, hsa-miR-6846-5p, hsa-miR-6847-5p, hsa-miR-6848-5p, hsa-miR-6856-5p, hsa-miR-6859-5p, hsa-miR-6862-3p, hsa-miR-6865-5p, hsa-miR-6871-5p, hsa-miR-6872-3p, hsa-miR-6873-5p, hsa-miR-6874-3p, hsa-miR-6880-5p,
hsa-miR-6887-3p, hsa-miR-7-5p, hsa-miR-7106-5p, hsa-miR-7108-5p, hsa-miR-7112-5p, hsa-miR-7151-3p, hsa-miR-7152-5p, hsa-miR-7155-5p, hsa-miR-7157-5p, hsa-miR-744-5p, hsa-miR-758-3p, hsa-miR-760, hsa-miR-764, hsa-miR-765, hsa-miR-769-3p, hsa-miR-7704, hsa-miR-7974, hsa-miR-7978, hsa-miR-8063, hsa-miR-8071, hsa-miR-8485, hsa-miR-877-3p, hsa-miR-877-5p, hsa-miR-887-5p, hsa-miR-892b,
hsa-miR-920, hsa-miR-92a-1-5p, hsa-miR-92a-3p, hsa-miR-92b-3p, hsa-miR-939-5p, hsa-miR-942-5p, hsa-miR-98-5p
